# refsum disease

Organism: Homo sapiens
Source: Harmonizome dataset DISEASES Text-mining Gene-Disease Association Evidence Scores
Set type: disease
Association: gene-disease associations from automated text-mining of biomedical literature
Measurement: association by text-mining

OMIM mapping confirmed by DO. [SN]. (Human Disease Ontology, DOID_10582)

Genes (78):
- PHYH (phytanoyl-CoA 2-hydroxylase)
- PHYHIP (phytanoyl-CoA 2-hydroxylase interacting protein)
- PEX7 (peroxisomal biogenesis factor 7)
- GNPAT (glyceronephosphate O-acyltransferase)
- SH3GLB2 (SH3 domain containing GRB2 like, endophilin B2)
- HSD17B4 (hydroxysteroid 17-beta dehydrogenase 4)
- SCP2 (sterol carrier protein 2)
- HACL1 (2-hydroxyacyl-CoA lyase 1)
- CAT (catalase)
- PIPOX (pipecolic acid and sarcosine oxidase)
- SACS (sacsin molecular chaperone)
- FRRS1L (ferric chelate reductase 1 like)
- GPD1 (glycerol-3-phosphate dehydrogenase 1)
- AMACR (alpha-methylacyl-CoA racemase)
- CROT (carnitine O-octanoyltransferase)
- MID1 (midline 1)
- GLMN (glomulin)
- ATCAY (ATCAY kinesin light chain interacting caytaxin)
- ALDH3A2 (aldehyde dehydrogenase 3 family member A2)
- HAO2 (hydroxyacid oxidase 2)
- CYP4F3 (cytochrome P450 family 4 subfamily F member 3)
- SLC27A2 (solute carrier family 27 member 2)
- TTPA (alpha tocopherol transfer protein)
- STS (steroid sulfatase)
- DARS2 (aspartyl-tRNA synthetase 2, mitochondrial)
- HAO1 (hydroxyacid oxidase 1)
- ACOX1 (acyl-CoA oxidase 1)
- CCDC62 (coiled-coil domain containing 62)
- ADGRB1 (adhesion G protein-coupled receptor B1)
- PEX2 (peroxisomal biogenesis factor 2)
- NPTX2 (neuronal pentraxin 2)
- PEX14 (peroxisomal biogenesis factor 14)
- TMEM245 (transmembrane protein 245)
- CYP4A11 (cytochrome P450 family 4 subfamily A member 11)
- ACAA1 (acetyl-CoA acyltransferase 1)
- AGXT (alanine--glyoxylate aminotransferase)
- ACO2 (aconitase 2)
- CYP20A1 (cytochrome P450 family 20 subfamily A member 1)
- MYO5A (myosin VA)
- CRAT (carnitine O-acetyltransferase)
- ASL (argininosuccinate lyase)
- SLC25A17 (solute carrier family 25 member 17)
- ACADS (acyl-CoA dehydrogenase short chain)
- FFAR1 (free fatty acid receptor 1)
- ACSL1 (acyl-CoA synthetase long chain family member 1)
- GCDH (glutaryl-CoA dehydrogenase)
- ABCD1 (ATP binding cassette subfamily D member 1)
- ATP1A2 (ATPase Na+/K+ transporting subunit alpha 2)
- DECR1 (2,4-dienoyl-CoA reductase 1)
- ASPA (aspartoacylase)
- KRT1 (keratin 1)
- GNE (glucosamine (UDP-N-acetyl)-2-epimerase/N-acetylmannosamine kinase)
- DYRK1A (dual specificity tyrosine phosphorylation regulated kinase 1A)
- FKBP4 (FKBP prolyl isomerase 4)
- OGDH (oxoglutarate dehydrogenase)
- SLC2A1 (solute carrier family 2 member 1)
- RPS19 (ribosomal protein S19)
- RICTOR (RPTOR independent companion of MTOR complex 2)
- TWNK (twinkle mtDNA helicase)
- BBS2 (Bardet-Biedl syndrome 2)
- MDH2 (malate dehydrogenase 2)
- TGM1 (transglutaminase 1)
- MDH1 (malate dehydrogenase 1)
- WDFY2 (WD repeat and FYVE domain containing 2)
- POLG (DNA polymerase gamma, catalytic subunit)
- ADRB1 (adrenoceptor beta 1)
- PPARA (peroxisome proliferator activated receptor alpha)
- ABCA4 (ATP binding cassette subfamily A member 4)
- TPMT (thiopurine S-methyltransferase)
- ACKR1 (atypical chemokine receptor 1 (Duffy blood group))
- GHR (growth hormone receptor)
- MGAM (maltase-glucoamylase)
- CS (citrate synthase)
- MYH6 (myosin heavy chain 6)
- APOC3 (apolipoprotein C3)
- APOA1 (apolipoprotein A1)
- AHSG (alpha 2-HS glycoprotein)
- LCAT (lecithin-cholesterol acyltransferase)
